Organism: Homo sapiens
Source: MSigDB 2026.2.Hs, GO biological process

Members (15):
LBP, TIRAP, NR1H3, WDFY1, HMGB1, F2RL1, TICAM2, LYN, LTF, CD14, NINJ1, IFI35, PTPN22, CD36, ZNRF1

Gene set: GOBP_POSITIVE_REGULATION_OF_TOLL_LIKE_RECEPTOR_4_SIGNALING_PATHWAY
positive regulation of toll-like receptor 4 signaling pathway
Exact source: GO:0034145
